# cyclin K-CDK12 complex

Organism: Rattus norvegicus
Source: Gene Ontology annotations
Aspect: cellular component
Evidence codes: ISO sequence orthology

A protein complex consisting of cyclin Kand cyclin-dependent kinase 12 (CDK12). Cyclins are characterized by periodicity in protein abundance throughout the cell cycle. Cyclin-dependent kinases represent a family of serine/threonine protein kinases that become active upon binding to a cyclin regulatory partner.

Genes annotated directly (2):
- Cdk12 (cyclin-dependent kinase 12): part of, ISO
- Ccnk (cyclin K): part of, ISO

Identifier: GO:0002944
Parent terms: is a cyclin-dependent protein kinase holoenzyme complex
